# decreased cellular threonine level

Organism: Schizosaccharomyces pombe
Source: PomBase single-locus phenotype annotations

A cell phenotype observed in the vegetative growth phase of the life cycle in which the amount of L-threonine measured in a cell is lower than normal.

Genes whose perturbation gives this phenotype (3):
- atg22 (vacuolar amino acid transmembrane transporter Atg22): atg22delta (deletion, Substance quantification) PMID:21307582
- tsc1 (Rheb GAP, hamartin Tsc1): tsc1delta (deletion, Substance quantification) PMID:14718525
- tsc2 (Rheb GAP, tuberin Tsc2): tsc2delta (deletion, Substance quantification) PMID:14718525

Identifier: FYPO:0001560
Synonyms: decreased cellular L-threonine level; decreased cellular threonine level during vegetative growth; decreased level of threonine in cell; reduced cellular threonine level; reduced level of threonine in cell
Parent terms: is a decreased level of substance in cell during vegetative growth
